Organism: Homo sapiens
Source: Enrichr library lncHUB lncRNA Co-Expression
Set type: genes whose expression correlates most with the named gene across public RNA-seq samples
Resource: https://amp.pharm.mssm.edu/lnchub/

Genes (100):
- SNX24 (sorting nexin 24)
- RCAN2 (regulator of calcineurin 2)
- ISCU (iron-sulfur cluster assembly enzyme)
- MIEF2 (mitochondrial elongation factor 2)
- DGLUCY (D-glutamate cyclase)
- ARHGEF28 (Rho guanine nucleotide exchange factor 28)
- GALNT17 (polypeptide N-acetylgalactosaminyltransferase 17)
- SLC43A2 (solute carrier family 43 member 2)
- ECI1 (enoyl-CoA delta isomerase 1)
- BBS1 (Bardet-Biedl syndrome 1)
- TMED4 (transmembrane p24 trafficking protein 4)
- SCIN (scinderin)
- ACADL (acyl-CoA dehydrogenase long chain)
- ATP6V1D (ATPase H+ transporting V1 subunit D)
- GPAT3 (glycerol-3-phosphate acyltransferase 3)
- ACSS3 (acyl-CoA synthetase short chain family member 3)
- ERP27 (endoplasmic reticulum protein 27)
- ABHD10 (abhydrolase domain containing 10, depalmitoylase)
- GPRC6A (G protein-coupled receptor class C group 6 member A)
- CA12 (carbonic anhydrase 12)
- GABARAPL1 (GABA type A receptor associated protein like 1)
- NR3C2 (nuclear receptor subfamily 3 group C member 2)
- TMEM129 (transmembrane protein 129, E3 ubiquitin ligase)
- SPTLC3 (serine palmitoyltransferase long chain base subunit 3)
- SLC39A13 (solute carrier family 39 member 13)
- DUSP15 (dual specificity phosphatase 15)
- BDH2 (3-hydroxybutyrate dehydrogenase 2)
- KIAA1191 (KIAA1191)
- MTFR1L (mitochondrial fission regulator 1 like)
- FOXI1 (forkhead box I1)
- NSUN7 (NOP2/Sun RNA methyltransferase family member 7)
- KRTAP5-8 (keratin associated protein 5-8)
- SETD3 (SET domain containing 3, actin N3(tau)-histidine methyltransferase)
- ODAD3 (outer dynein arm docking complex subunit 3)
- SMIM34 (small integral membrane protein 34)
- ARL6 (ARF like GTPase 6)
- ATP6V0A4 (ATPase H+ transporting V0 subunit a4)
- ELOVL7 (ELOVL fatty acid elongase 7)
- LRRC14B (leucine rich repeat containing 14B)
- CNPPD1 (cyclin Pas1/PHO80 domain containing 1)
- ACAT1 (acetyl-CoA acetyltransferase 1)
- RETREG1 (reticulophagy regulator 1)
- DEFB1 (defensin beta 1)
- SMIM5 (small integral membrane protein 5)
- TLE5 (TLE family member 5, transcriptional modulator)
- ATP6V1B1 (ATPase H+ transporting V1 subunit B1)
- HSD11B2 (hydroxysteroid 11-beta dehydrogenase 2)
- ATP6AP2 (ATPase H+ transporting accessory protein 2)
- KIF13B (kinesin family member 13B)
- ATP6V0D2 (ATPase H+ transporting V0 subunit d2)
- CDH16 (cadherin 16)
- PTGER3 (prostaglandin E receptor 3)
- COX7C (cytochrome c oxidase subunit 7C)
- DMRT2 (doublesex and mab-3 related transcription factor 2)
- EPB41L4A (erythrocyte membrane protein band 4.1 like 4A)
- ZNF844 (zinc finger protein 844)
- PPARGC1A (PPARG coactivator 1 alpha)
- TMEM213 (transmembrane protein 213)
- WWC1 (WW and C2 domain containing 1)
- COQ9 (coenzyme Q9)
- OGDHL (oxoglutarate dehydrogenase L)
- UBXN6 (UBX domain protein 6)
- EXOC3L2 (exocyst complex component 3 like 2)
- KLHL3 (kelch like family member 3)
- AUH (AU RNA binding methylglutaconyl-CoA hydratase)
- GPRC5C (G protein-coupled receptor class C group 5 member C)
- ATP6V1G3 (ATPase H+ transporting V1 subunit G3)
- LOC107983987 (small integral membrane protein 34B)
- JADE1 (jade family PHD finger 1)
- CLCNKB (chloride voltage-gated channel Kb)
- TBC1D1 (TBC1 domain family member 1)
- TEX264 (testis expressed 264, ER-phagy receptor)
- FXYD6-FXYD2 (FXYD6-FXYD2 readthrough)
- ZNF19 (zinc finger protein 19)
- FBXL9P (F-box and leucine rich repeat protein 9, pseudogene)
- NDUFA5 (NADH:ubiquinone oxidoreductase subunit A5)
- BSND (barttin CLCNK type accessory subunit beta)
- PACRG (parkin coregulated)
- RTP2 (receptor transporter protein 2)
- INPP5J (inositol polyphosphate-5-phosphatase J)
- OGDH (oxoglutarate dehydrogenase)
- PIGQ (phosphatidylinositol glycan anchor biosynthesis class Q)
- KCNJ16 (potassium inwardly rectifying channel subfamily J member 16)
- TANGO2 (transport and golgi organization 2 homolog)
- SLC4A9 (solute carrier family 4 member 9)
- SLC2A11 (solute carrier family 2 member 11)
- DNAJC28 (DnaJ heat shock protein family (Hsp40) member C28)
- CLNK (cytokine dependent hematopoietic cell linker)
- PLCG2 (phospholipase C gamma 2)
- OXCT1 (3-oxoacid CoA-transferase 1)
- COL4A4 (collagen type IV alpha 4 chain)
- PVALB (parvalbumin)
- ATP6V0C (ATPase H+ transporting V0 subunit c)
- FXYD2 (FXYD domain containing ion transport regulator 2)
- TBC1D14 (TBC1 domain family member 14)
- STAP1 (signal transducing adaptor family member 1)
- KATNAL2 (katanin catalytic subunit A1 like 2)
- BBS12 (Bardet-Biedl syndrome 12)
- TCTA (T cell leukemia translocation altered)
- ATP6V1A (ATPase H+ transporting V1 subunit A)

Set: EPB41L4A-DT
